glutamine-tRNA ligase activity
Canis lupus familiaris, Gene Ontology annotations

Catalysis of the reaction: ATP + L-glutamine + tRNA(Gln) = AMP + diphosphate + L-glutaminyl-tRNA(Gln).

Identifier: GO:0004819
Synonyms: glutaminyl-tRNA synthetase activity
Parent terms: is a aminoacyl-tRNA ligase activity
Aspect: molecular function
Evidence codes: IBA biological aspect of ancestor; IEA electronic annotation

Genes annotated directly (1):
- QARS1 (glutaminyl-tRNA synthetase 1): enables, IEA; IBA
